protein repair
Candida parapsilosis CDC317, Gene Ontology annotations

The process of restoring a protein to its original state after damage by such things as oxidation or spontaneous decomposition of residues.

Identifier: GO:0030091
Parent terms: is a protein metabolic process
Aspect: biological process
Evidence codes: IEA electronic annotation

Genes annotated directly (1):
- CPAR2_110090 (peptide-methionine (R)-S-oxide reductase): acts upstream of or within, IEA
